Organism: Homo sapiens
Source: Probes & Drugs

Targets (5):
- CHRNA2 (cholinergic receptor nicotinic alpha 2 subunit): biochemical pActivity 9.06
- CHRNA3 (cholinergic receptor nicotinic alpha 3 subunit): biochemical pActivity 7.26
- CHRNA4 (cholinergic receptor nicotinic alpha 4 subunit): biochemical pActivity 10.47
- CHRNB2 (cholinergic receptor nicotinic beta 2 subunit): biochemical pActivity 10.47
- CHRNB4 (cholinergic receptor nicotinic beta 4 subunit): biochemical pActivity 7.26

Compound: PD089083
